3MC syndrome 1
Danio rerio, Alliance of Genome Resources disease annotations

A 3MC syndrome that has material basis in autosomal recessive inheritance of homozygous mutation in the mannan binding lectin serine peptidase 1 gene (MASP1) on chromosome 3q27.

Identifier: DOID:0060575
Synonyms: 3MC1; craniosynostosis with lid anomalies; MASP1-RELATED CONDITION; MASP1-RELATED DISORDERS; Michels syndrome; oculopalatoskeletal syndrome
Parent terms: is a 3MC syndrome; is a craniosynostosis; is a Eye Abnormalities
Evidence codes: IEA electronic annotation

Associated genes (1):
- masp1 (MBL associated serine protease 1): implicated via orthology, IEA based on MASP1 (Hsa)
